# Phaeohyphomycosis

Organism: Homo sapiens
Source: DisGeNET, all sources
Class: Disease or Syndrome

Score below 0.1, mostly text-mined (9):
CARD9 CRK MAPK14 MAPK1 AIMP2 GRAP2 AHSA1 RNF19A POLDIP2

UMLS: C0276721
